PK45H
Homo sapiens, Harmonizome dataset CCLE Cell Line Gene Mutation Profiles

A immortal human cell line cell that has the characteristics: Human pancreatic carcinoma cell line, the same patient as RCB2141. TKG0491(Deposited from Tohoku Univ.). (Cell Line Ontology, CLO_0050106)

Set type: cell line
Association: gene-cell line associations by mutation of gene in cell line
Measurement: gene mutation by hybrid capture sequencing

Genes (100):
- AAK1 (AP2 associated kinase 1)
- ABCC3 (ATP binding cassette subfamily C member 3)
- ACACB (acetyl-CoA carboxylase beta)
- ADAM28 (ADAM metallopeptidase domain 28)
- ADCK1 (aarF domain containing kinase 1)
- ADGRG4 (adhesion G protein-coupled receptor G4)
- AKAP12 (A-kinase anchoring protein 12)
- ASPH (aspartate beta-hydroxylase)
- ATG9B (autophagy related 9B)
- AURKC (aurora kinase C)
- CACNB2 (calcium voltage-gated channel auxiliary subunit beta 2)
- CARS1 (cysteinyl-tRNA synthetase 1)
- CASP8 (caspase 8)
- CDH11 (cadherin 11)
- CDH3 (cadherin 3)
- CDK11B (cyclin dependent kinase 11B)
- CDK12 (cyclin dependent kinase 12)
- CDK6 (cyclin dependent kinase 6)
- CDKL1 (cyclin dependent kinase like 1)
- CEP43 (centrosomal protein 43)
- CIC (capicua transcriptional repressor)
- CLTCL1 (clathrin heavy chain like 1)
- CREB3L2 (cAMP responsive element binding protein 3 like 2)
- CSF3R (colony stimulating factor 3 receptor)
- CTNNA2 (catenin alpha 2)
- DACH1 (dachshund family transcription factor 1)
- DNAH8 (dynein axonemal heavy chain 8)
- DST (dystonin)
- EIF2AK3 (eukaryotic translation initiation factor 2 alpha kinase 3)
- EPHA6 (EPH receptor A6)
- ETV1 (ETS variant transcription factor 1)
- FGFR3 (fibroblast growth factor receptor 3)
- FLI1 (Fli-1 proto-oncogene, ETS transcription factor)
- FLNB (filamin B)
- FN1 (fibronectin 1)
- FOXP1 (forkhead box P1)
- GH1 (growth hormone 1)
- GRIA3 (glutamate ionotropic receptor AMPA type subunit 3)
- HIF1A (hypoxia inducible factor 1 subunit alpha)
- ILK (integrin linked kinase)
- ITGB1 (integrin subunit beta 1)
- ITPR2 (inositol 1,4,5-trisphosphate receptor type 2)
- JAK1 (Janus kinase 1)
- KAT6B (lysine acetyltransferase 6B)
- KDM5A (lysine demethylase 5A)
- KLK7 (kallikrein related peptidase 7)
- KMT2A (lysine methyltransferase 2A)
- KRAS (KRas proto-oncogene, GTPase)
- LATS2 (large tumor suppressor kinase 2)
- LSP1 (lymphocyte specific protein 1)
- MAML2 (mastermind like transcriptional coactivator 2)
- MAML3 (mastermind like transcriptional coactivator 3)
- MAP3K1 (mitogen-activated protein kinase kinase kinase 1)
- MAP3K14 (mitogen-activated protein kinase kinase kinase 14)
- MUC1 (mucin 1, cell surface associated)
- MYC (MYC proto-oncogene, bHLH transcription factor)
- MYLK (myosin light chain kinase)
- NCAM1 (neural cell adhesion molecule 1)
- NEK3 (NIMA related kinase 3)
- NFATC1 (nuclear factor of activated T cells 1)
- NFIA (nuclear factor I A)
- NOTCH4 (notch receptor 4)
- NPM1 (nucleophosmin 1)
- NR1H2 (nuclear receptor subfamily 1 group H member 2)
- NR3C1 (nuclear receptor subfamily 3 group C member 1)
- OBSCN (obscurin, cytoskeletal calmodulin and titin-interacting RhoGEF)
- PAX3 (paired box 3)
- PAX5 (paired box 5)
- PDE4DIP (phosphodiesterase 4D interacting protein)
- PDGFRA (platelet derived growth factor receptor alpha)
- PDK4 (pyruvate dehydrogenase kinase 4)
- PHIP (PHIP subunit of CUL4-Ring ligase complex)
- PI4K2A (phosphatidylinositol 4-kinase type 2 alpha)
- PIP5K1B (phosphatidylinositol-4-phosphate 5-kinase type 1 beta)
- PLCG2 (phospholipase C gamma 2)
- PRDM16 (PR/SET domain 16)
- PRKCB (protein kinase C beta)
- PRKDC (protein kinase, DNA-activated, catalytic subunit)
- PTPRT (protein tyrosine phosphatase receptor type T)
- RBPJ (recombination signal binding protein for immunoglobulin kappa J region)
- RECQL4 (RecQ like helicase 4)
- RNASEL (ribonuclease L)
- RPS6KA5 (ribosomal protein S6 kinase A5)
- SMG1 (SMG1 nonsense mediated mRNA decay associated PI3K related kinase)
- SMO (smoothened, frizzled class receptor)
- SORL1 (sortilin related receptor 1)
- SPEN (spen family transcriptional repressor)
- STK25 (serine/threonine kinase 25)
- TAF1 (TATA-box binding protein associated factor 1)
- TMEM123 (transmembrane protein 123)
- TMEM74 (transmembrane protein 74)
- TOP2A (DNA topoisomerase II alpha)
- TP63 (tumor protein p63)
- TRPS1 (transcriptional repressor GATA binding 1)
- TSC2 (TSC complex subunit 2)
- TSSK3 (testis specific serine kinase 3)
- TTN (titin)
- UNC13C (unc-13 homolog C)
- VEGFC (vascular endothelial growth factor C)
- XIAP (X-linked inhibitor of apoptosis)
